Gene list: grap2
Organism: Homo sapiens
Source: Harmonizome dataset GeneRIF Biological Term Annotations
Set type: biological term
Association: gene-biological term associations from literature-supported statements describing functions of genes
Measurement: association by literature curation
GRB2-related adaptor protein 2. This gene encodes a member of the GRB2/Sem5/Drk family. This member is an adaptor-like protein involved in leukocyte-specific protein-tyrosine kinase signaling. Like its related family member, GRB2-related adaptor protein (GRAP), this protein contains an SH2 domain flanked by two SH3 domains. This protein interacts with other proteins, such as GRB2-associated binding protein 1 (GAB1) and the SLP-76 leukocyte protein (LCP2), through its SH3 domains. Multiple alternatively spliced transcript variants encoding distinct isoforms have been found for this gene. [provided by RefSeq, Apr 2014] (NCBI Entrez Gene Database, 9402)

Genes (2):
- GRAP2 (GRB2 related adaptor protein 2)
- CCNDBP1 (cyclin D1 binding protein 1)
